Organism: Danio rerio
Source: Alliance of Genome Resources disease annotations
Evidence codes: IEA electronic annotation

Associated genes (1):
- brip1 (BRCA1 interacting DNA helicase 1): implicated via orthology, IEA based on BRIP1 (Hsa)

Disease: Fanconi anemia complementation group J
A Fanconi anemia that has material basis in homozygous or compound heterozygous mutation in the BRIP1 gene on chromosome 17q22.
Identifier: DOID:0111097
Synonyms: FANCJ
Parent terms: is a monogenic disease; is a Fanconi anemia
